mitochondrial envelope
Canis lupus familiaris, Gene Ontology annotations

The double lipid bilayer enclosing the mitochondrion and separating its contents from the cell cytoplasm; includes the intermembrane space.

Identifier: GO:0005740
Parent terms: is a organelle envelope; part of mitochondrion
Child terms with annotated genes: mitochondrial permeability transition pore complex (7); mitochondrial intermembrane space (74); mitochondrial membrane (737)
Aspect: cellular component
Further genes annotated only to more specific terms: 763
Evidence codes: IBA biological aspect of ancestor; IEA electronic annotation

Genes annotated directly (3):
- BIK (BCL2 interacting killer): is active in, IBA
- FKBP8 (FKBP prolyl isomerase 8): is active in, IBA | located in, IEA
- TTC9C (tetratricopeptide repeat domain 9C): is active in, IBA

Genes annotated directly: located in, IEA (20):
A0A8I3PSZ0, COX5B, ABCB6, TIMM8B, TIMM10B, SDHD, A0A8I3PVH6, SLC25A20, BNIP3L, TTC9, LOC119865655, TIMM8A, A0A8I3MHY8, A0A8I3Q7X5, CIDEA, IMMT, TOMM20, LOC106559491, BNIP3, HSD17B8
